hsa-miR-7
Homo sapiens, Harmonizome dataset TargetScan Predicted Nonconserved microRNA Targets

Link: http://www.targetscan.org/cgi-bin/targetscan/vert_70/targetscan.cgi?mirg=hsa-miR-7
Set type: microRNA
Association: target gene-microRNA associations predicted using nonconserved miRNA seed sequences
Measurement: association by computational motif search

Genes (488):
MS4A7, SLC60A2, LVRN, REG3G, KRTAP5-4, POLI, EDAR, FPGT, EGLN3, CPTP, ZNF549, HMGN4, ZNF425, GABRA6, FCHO2, B3GLCT, CLEC4M, SMIM9, ZNF557, LRRC8E, COLEC12, MMAA, DTYMK, VEGFD, DSEL,
CCDC66, ZMYND12, INF2, ABCA13, H2AZ2, TFF3, DLEU7, GATA5, CD69, DCSTAMP, TTLL6, TSPYL4, ERLIN2, NQO1, ANKRD36B, SAV1, APOA2, DET1, DISC1, LNX2, BICDL2, HLA-DOB, ZNF275, BTLA, MOSPD1,
AMOT, SERPINB5, ACER3, MMEL1, IL17RB, CDK1, DNAH14, INPP5B, DHRS7B, TLR4, GRIN2C, ACTC1, NAPG, TBC1D12, LILRA6, ADAMDEC1, ATG4C, SDHC, KIF23, NXF1, TMX4, DCAF12L2, UBR5, ZC2HC1C, CLCF1,
MTOR, ZNF621, KRT74, TCAF2, RBMX, SLC4A7, GARIN5A, PRR18, TREM1, SLC25A34, RNF213, CALM3, BTBD7, ZNF329, SMUG1, MESD, FSD2, RGS21, ZNF75A, TEX22, STEAP2, RBSN, PLBD2, ZMYM2, BRME1,
HOXB3, PLAC4, CCNI2, TLX1NB, PRDM6, POU4F2, VAX1, TRPM2, BOC, RPL15, TMEM236, LTAP1, SETBP1, DNAJC15, NSMAF, HS6ST3, CRNKL1, CNKSR3, STAU2, BMS1, MCM6, SCARB2, HAUS5, EOLA1, LOC100287036,
CTSK, RHBDD1, CLCA2, TLCD2, COMMD7, PTGFR, ST7L, SPRR1A, PLN, CLCN2, GSTT1, DNMT3A, TMEM97, PCDHB15, TFPI, ST8SIA5, SEC24A, SMO, LRIT2, GLS, CHRNE, ZNF792, NDST3, RAB3IP, SIGMAR1,
UBE2J1, ZNF592, TPGS2, VAV2, RAPGEF3, CLEC7A, SYNC, CHP1, PRKD3, SHE, C5orf22, SGO1, ZNF692, CYP3A43, ANGPTL5, RP9, FRMD4B, NBPF11, GALNT17, TGS1, RNF183, ARMC10, GALNT3, SAMD12, PRKAA2,
SGIP1, ENO3, DHX35, ARL6IP1, PRP4K, ARF4, FSTL1, SLC25A15, TRPC5, PTPRJ, ALG9, GCNT2, CAMKK2, BNC1, PCM1, CLLU1-AS1, RUNDC3B, ENO2, IFFO1, ATPSCKMT, HSF5, APOL5, HSD17B13, PRPF39, DCANP1,
SPTSSB, MSH3, TPTE2, ANKRD50, RSKR, NCF2, ZNF185, SLC9A4, TRIM58, STX6, CXCL11, NF2, CYB5B, RBM41, MERTK, EMCN, ZNF286B, OTOF, ADGRG7, KPNA1, BRIP1, PANK3, PCARE, HS3ST5, SLC71A2,
ZNF286A, PIWIL3, NOD2, MAPK1, NXT2, PAK1, ANXA11, ANO6, DYNC2H1, BBOF1, SLC17A1, ZBTB8B, SDE2, CNMD, UNC45B, TMEM168, DPP10, UBR1, CLEC1A, ZNF718, PTK2B, NID1, PVALB, CLDN10, GORAB,
NSL1, ZBTB1, ZNF512, TXLNB, SCN4B, CXCL12, SEPTIN2, CAPZA1, PIK3CD, TSPYL6, EGFR, FLJ45513, GIMAP8, YIPF5, LCA5, RSU1, OSBPL3, ARFGEF1, DNAAF19, SECTM1, ALS2, KDM5B, SIKE1, AGTR1, SLC16A12,
VAV3, GFER, ADD2, LARP1B, CLRN1, HIPK1, CLIC4, CCL21, LUC7L2, KLHL5, LEMD3, USP45, PSME4, TADA1, STRN, WHAMM, RTL10, CTDSPL2, EED, GINS1, TRNP1, SMNDC1, BCL2L12, ZAR1L, NCOA7,
RUSC1, UBASH3B, IKZF3, FBXO22, FCGR3B, TMEM254, KIF5B, FCGR3A, RNF168, TP53I11, CHSY3, SELENOI, RAB6A, TM2D2, KRTAP7-1, TMEM213, CNOT6, PPAT, TSPAN14, TSPAN2, RANBP2, GJB6, MAP10, JADE3, ZNF658,
NOTCH3, TCF24, STMN3, ZSWIM3, CENPP, TMPRSS2, NEDD4, KPRP, LYPD3, TEDDM1, COMMD1, FOXD4, SLC35A5, TMEM237, APOLD1, FOXD4L1, EDA, NDC1, H1-7, UTRN, LRRC59, AADACL3, FAM114A1, R3HDM2, ACTR1B,
MYBPC3, NIBAN3, FREM2, SLC2A10, HSPBAP1, TRAF5, ZBTB42, APOBEC2, MXRA5, TGFB2, ADAT2, ACVRL1, TMEM69, IKBKE, TANGO6, RFX7, BTD, ZNF211, PPP2R1B, RNF111, AGMO, PHKA2, S1PR5, WNT2, CDADC1,
ATP2C1, ZYX, KLF4, ARPC5L, SLC3A2, RFC5, CCDC120, ATF7, IFITM10, SNAPC3, LTA, GTF2E2, SMDT1, VSIG10L, OTOR, CD8A, FAM114A2, FGF13, LRATD1, MLLT11, ALDOC, SCNN1A, ADAMTS2, ENDOV, DIPK2B,
TAB2, PGAP2, LRRC57, PRSS16, TRIM25, KCNS2, SH3BP2, PTK2, NBL1, TBATA, ABHD5, STK35, FZD3, TMEM43, JTB, MRGPRX2, EIF5A2, GALNT7, MPIG6B, HSPA5, PPM1F, MICOS10-NBL1, GLUL, TMPRSS11F, GOLGB1,
FAM204A, SYNJ2BP, GTF2H5, SPEF2, GKAP1, TBX2, SOX18, RELA, CCNG1, FMN2, RNF113B, SLC46A2, AARSD1, RUBCN, FAM110C, ZNF555, DPY19L4, TENT2, CTRL, CHCHD2, ERCC6, NANP, NPL, SEPTIN1, BAG4,
WDFY1, THAP10, TBC1D2B, TAF1, FKBP7, SOX6, FLAD1, RAD18, PUM2, DCX, SNHG28, AVPI1, KGD4, UBE2N, DKK3, SUSD1, TMEM9, FOXD4L3, KNSTRN, FOXD4L6, SV2B, TRIR, RRP15, POLE3, TRPA1,
FBLN5, KRTAP19-3, NFYB, APCDD1, RGS9BP, NFE2, GLO1, CSMD3, VAMP8, OR4A5, GABBR2, SAMD9L, ATP2B4
